UDP-glucose 6-dehydrogenase activity
Rattus norvegicus, Gene Ontology annotations

Catalysis of the reaction: H2O + 2 NAD+ + UDP-alpha-D-glucose = 3 H+ + 2 NADH + UDP-alpha-D-glucuronate.

Identifier: GO:0003979
Parent terms: is a oxidoreductase activity, acting on the CH-OH group of donors, NAD or NADP as acceptor
Aspect: molecular function
Evidence codes: IDA direct assay; IEA electronic annotation; ISO sequence orthology; ISS sequence or structural similarity

Genes annotated directly (1):
- Ugdh (UDP-glucose 6-dehydrogenase): enables, IDA PMID:3125837; IEA; ISS; ISO
